# milrinone

Organism: Homo sapiens
Source: DSigDB
Evidence: PubChem bioassay activity

Targets (2):
- SELE (selectin E)
- TDP1 (tyrosyl-DNA phosphodiesterase 1): Potency 0.0596 uM
